immunodeficiency 88
Rattus norvegicus, Alliance of Genome Resources disease annotations

A primary immunodeficiency disease that is characterized by the development of disseminated mycobacterial disease following vaccination with BCG and that has material basis in homozygous mutation in the TBX21 gene on chromosome 17q21.

Identifier: DOID:0061058
Synonyms: IMD88; immunodeficiency 88, mycobacteriosis, autosomal recessive
Parent terms: is a autosomal recessive disease; is a primary immunodeficiency disease; is a Mycobacterium Infections
Evidence codes: IEA electronic annotation

Associated genes (1):
- Tbx21 (T-box transcription factor 21): implicated via orthology, IEA based on TBX21 (Hsa)
